Organism: Mus musculus
Source: RegNetwork

Targets (43):
Adcy1 Adcy10 Adcy2 Adcy3 Adcy4 Adcy5 Adcy6 Adcy7 Adcy8 Adcy9 Ak3 Ctps1 Ctps2 Entpd1 Entpd2 Entpd3 Entpd8 Esrrb Gucy1a1 Gucy1a2 Gucy1b1 Gucy1b2 Gucy2c Gucy2d Gucy2e
Gucy2f Itpa Nme1 Nme2 Nme3 Nme4 Nme5 Nme6 Nme7 Npr1 Npr2 Ntpcr Nudt2 Pklr Pkm Pnpt1 Polr2j Tfcp2l1

Regulator: Polr2c (polymerase (RNA) II (DNA directed) polypeptide C)
